Compound: INE963
Species: Homo sapiens
Database: Probes & Drugs

Targets (7):
- KCNH2 (potassium voltage-gated channel subfamily H member 2): biochemical pActivity 4.64
- CYP2C9 (cytochrome P450 family 2 subfamily C member 9): biochemical pActivity 5.35
- CYP2B6 (cytochrome P450 family 2 subfamily B member 6): biochemical pActivity 5.22
- FLT3 (fms related receptor tyrosine kinase 3): biochemical pActivity 5.44
- HASPIN (histone H3 associated protein kinase): biochemical pActivity 5.26
- CYP2C19 (cytochrome P450 family 2 subfamily C member 19): biochemical pActivity 5.27
- CYP2C8 (cytochrome P450 family 2 subfamily C member 8): biochemical pActivity 5.07
